ptf1a
Homo sapiens, Harmonizome dataset GeneRIF Biological Term Annotations

pancreas specific transcription factor, 1a. This gene encodes a protein that is a component of the pancreas transcription factor 1 complex (PTF1) and is known to have a role in mammalian pancreatic development. The protein plays a role in determining whether cells allocated to the pancreatic buds continue towards pancreatic organogenesis or revert back to duodenal fates. The protein is thought to be involved in the maintenance of exocrine pancreas-specific gene expression including elastase 1 and amylase. Mutations in this gene cause cerebellar agenesis and loss of expression is seen in ductal type pancreas cancers. [provided by RefSeq, Jul 2008] (NCBI Entrez Gene Database, 256297)

Set type: biological term
Association: gene-biological term associations from literature-supported statements describing functions of genes
Measurement: association by literature curation

Genes (3):
- PTF1A (pancreas associated transcription factor 1a)
- CTNNBIP1 (catenin beta interacting protein 1)
- HES1 (hes family bHLH transcription factor 1)
